negative regulation of timing of catagen
Mus musculus, Gene Ontology annotations

Any process that stops, prevents, or reduces the frequency, rate or extent of timing of catagen, the regression phase of the hair cycle.

Identifier: GO:0051796
Parent terms: is a negative regulation of hair follicle maturation; is a regulation of timing of catagen
Regulates: negatively regulates catagen
Aspect: biological process
Evidence codes: IEA electronic annotation; ISO sequence orthology

Genes annotated directly (1):
- Cdh3 (cadherin 3): involved in, IEA; ISO
